Organism: Danio rerio
Source: FishEnrichr library GO Biological Process 2018
Set type: genes annotated to a Gene Ontology biological process

Genes (18):
cep72, epb41l5, exoc1, exoc3, exoc3l1, exoc3l2a, exoc3l2b, exoc3l4, exoc8, klhl21, seh1l, si:dkey-15d12, si:dkey-196h17, si:dkey-245p14, si:dkey-45k15, stxbp6l, tnfaip2a, tnfaip2b

Gene list: cellular protein complex localization (GO:0034629)
